# gastrin receptor activity

Organism: Gallus gallus
Source: Gene Ontology annotations
Aspect: molecular function
Evidence codes: IEA electronic annotation

Combining with gastrin and transmitting the signal across the membrane by activating an associated G-protein to initiate a change in cell activity.

Genes annotated directly (1):
- CCKBR (cholecystokinin B receptor): enables, IEA

Identifier: GO:0015054
Parent terms: is a G protein-coupled peptide receptor activity
